# retinal vasculopathy with cerebral leukodystrophy

Organism: Homo sapiens
Source: Rat Genome Database disease ontology annotations
Evidence codes: EXP inferred from experiment; IAGP association of genotype and phenotype

A vascular disease characterized by adult onset of microvascular endotheliopathy resulting in central nervous system degeneration with progressive loss of vision, stroke, motor impairment, and cognitive decline that has material basis in heterozygous mutation in TREX1 on chromosome 3p21.31.

Genes annotated directly (2):
- TREX1 (three prime repair exonuclease 1): EXP from CTD PMID:17660820 | susceptibility, IAGP from OMIM
- ATRIP (ATR interacting protein): IAGP from ClinVar PMID:17357087

Identifier: DOID:0111567
Synonyms: CRV; hereditary cerebroretinal vasculopathy; retinal vasculopathy and cerebral leukoencephalopathy; retinal vasculopathy with cerebral leukoencephalopathy and systemic manifestations; RVCL; RVCL-S
Parent terms: is a autosomal dominant disease; is a vascular disease; is a retinal disease; is a Hereditary Central Nervous System Demyelinating Diseases
